VRN1 binding targets
Arabidopsis thaliana, Plant Cistrome DAP-seq (O'Malley et al. 2016)

Family: ABI3VP1
Product: AP2/B3-like transcriptional factor family protein
GEO sample: GSM1925010
Assay: DAP-seq on native, methylated leaf genomic DNA
Peaks: 7028
Target rule: peak summit from 1,000 bp upstream to 200 bp downstream of the gene start

Genes with a peak near their start (2807):
AT2G14835, AT5G60460, AT4G05170, AT5G42680, MAGO, AT5G05300, PIP3, AT2G04930, GPDHp, AT3G50370, AT5G07150, AT5G28610, AT2G22110, AT3G59150, AT3G20362, AT5G24790, SULTR2;1, AT4G23730, AT5G51010, AT5G43530, TET15, AT4G38520, AT5G27495, AT5G64880, SECA2,
AT4G29950, AT1G07135, AT5G62650, AT5G44950, AT4G08780, KNAT2, AT2G35480, AT1G21651, AT2G30660, EMB3010, AT5G24220, SNF4, PMD1, CLC-B, AT3G25870, AT5G63680, AT3G14320, Iqd4, LCR68, AT1G43040, AT3G23175, AT5G58880, AT5G52740, AT3G23310, AT1G33055,
AT4G28080, AT1G11480, AT4G24630, PPa4, AFB2, AT5G44220, AT2G33655, PLAT3, AT5G65400, AT1G73130, HP6, CDPK9, HSL1, CHX23, AT1G77090, AT3G46600, AT4G12790, ARAC9, ATL4, ELIP2, AT1G26620, APRL5, AT5G22990, ckl8, AT1G68845,
AT4G25410, CYC1BAT, AT4G08230, GRP2, AT1G68770, AT5G67130, AT5G45000, FBH2, AT5G53790, ABCG39, AT1G11362, EHD1, OS9, EMB2756, CYP94C1, AT3G48460, CYP711A1, LCR21, AT2G26470, AT2G35080, MIR169a, AT5G15948, TIP1, GATA26, PGP10,
AT1G57835, AT3G50150, AT2G42550, AT5G03970, AT3G52105, AT3G55060, AT2G01990, AT5G17540, AT5G36900, AT5G16470, AT2G37130, AT3G05905, AT1G05440, AT2G16220, AT1G66760, AT1G08800, AT3G51410, AT5G07490, MIR774a, AT3G01327, AT2G47660, AT2G31480, AT1G69060, AT1G09060, AT1G71980,
AT4G33870, AT1G51330, AT4G12917, ECT2, AT5G26680, AT1G35614, MAP70-1, AT5G56570, scpl2, AT3G26850, CUL4, AT3G27180, AT3G44020, AIM1, AT4G35987, BCE2, INH3, EDA6, AT3G01250, CRK14, B160, GSTU8, AT5G05840, AT4G11175, NDB4,
AT2G14500, CDI, AT3G60110, UNE2, AT3G44800, AT5G51000, AT1G28240, AGL31, sks9, AT5G18245, UBP10, AGL78, AT1G22930, SERK1, AT5G38820, AT4G33770, BAT1, AT1G74470, emb2746, AT1G03457, AT2G44410, AT1G52615, AT3G02480, NAK, BAM6,
AT1G76470, AT4G32670, AT3G23540, BCA6, AT5G55980, PIRL4, AT3G45310, AT1G65990, AT5G48970, AT3G42160, AT1G72410, AT5G15280, RAN1, AT3G13500, AT1G28410, MIR842, AT3G13404, AT3G02315, MLO2, AT2G30160, AT5G26280, AT5G24320, PYK10, AT1G21660, CPK24,
emb2737, NUC, GDH2, ELF4-L1, SHB1, AT4G12820, NOP56, AT5G28823, AT1G67050, AT1G58390, AT3G10980, AT5G61170, MBP2, AT3G01240, AT5G49850, EMB2820, PDIL5-3, AT1G02890, AT5G37480, ERF11, AT5G06043, LRX2, AT1G77145, LSM3B, AT4G16640,
XPB1, ATG18G, AT5G05450, CYP735A1, AT2G32275, MYB3R-4, CKB3, VDAC3, AT3G46630, AT2G27680, PME31, AT4G03590, AT1G11160, AT5G35930, GEK1, AT3G44798, AT5G42250, AT5G60030, AT5G02910, RPK2, AT3G20590, RGF1, AT5G66440, AT1G47830, AT5G14880,
AT5G25310, AT5G52840, AT2G18162, AT1G63470, AT1G62420, SEX1, AT1G67570, AT5G16880, AT1G80170, SAHH2, AT5G41030, AT3G03770, AT5G18550, AT4G13530, WEB1, PRR2, AT3G31401, IQD13, AT1G31258, AT3G49790, MTHFR2, AT2G46600, PGR5-LIKE A, AZG1, AT1G51610,
AT2G40095, AT1G44920, BLI, AT3G01325, AT2G38610, AT3G07760, AT3G52240, AT1G32650, AT3G63460, IAR3, IBR5, AT5G04500, AT3G58590, AT2G14760, AT5G48515, INP1, LST8-2, AT1G23460, TUB2, SYP43, SK 11, c-NAD-MDH2, AT4G12530, DEAR3, AT2G32320,
AT5G59680, AT1G27690, AT1G18470, AT2G04540, CYP724A1, AT3G17480, AT5G48590, TCH3, AT3G61829, AT5G30490, ATX1, AT1G79910, NPG1, GA3, AT5G66211, AT3G25727, AT3G26440, CDF2, AT3G55670, PUT4, AT4G25315, GRXC2, AT4G00070, NFU2, AT5G20640,
GT72B1, AT3G03550, AT5G26320, AT1G66480, AT5G07410, SGR5, AT3G03980, ARF9, CPK16, AT3G30383, AT2G15760, AT4G33930, ABCA10, MIR845a, AT1G13460, RBL2, ckl7, HB-7, AT5G28642, AT5G45510, AT4G15000, NPU, AT3G16700, ACLB-1, NOGC1,
FIS1B, JAL33, SWEET16, MIR156a, ASG3, GID1C, emb1138, AT2G39980, AT5G18350, WRKY48, AT1G58025, AT1G10820, ESL1, CYP710A3, AT1G53690, MYB109, PCFS4, AHP2, AT3G58360, AT1G73200, AT3G61826, SPA2, AT4G33740, MSL4, AT5G63500,
PANK2, AT1G78470, AT1G19086, AT1G11100, AT5G08430, AT1G59453, AT1G47790, AT4G38900, AT2G20820, COX15, AT2G29500, AT3G04550, AT2G24690, AT4G25790, RP1, AT2G25590, BBX18, ERD2, AT5G44850, RECQI1, AT1G50325, VTI13, CYP71A13, RHM3, EMB2296,
AT5G42635, AT1G21340, AT1G11770, AT2G21655, AT1G70960, SIM, AT5G57150, AT1G22190, AT1G05240, GAD, AT4G16770, GDU6, AT1G66475, ATBCAT-5, AT1G57710, TUA1, CHIL, AT3G43930, MLS, GMD1, SUVH5, AT1G03740, AT3G19100, AT4G08876, ACS,
AT3G49800, AT5G53230, AHL20, PUB38, CYSD2, AT5G46970, NAC005, AT1G19490, AT1G07200, PDV1, PGRL1B, AT5G13950, SCPL12, AT5G25360, AT1G49450, AT4G16150, GPX6, AT5G41250, AT5G03130, AT3G06480, PSAN, PP2A, HB30, AT3G28450, AT2G04020,
FOLK, DGK2, CLH1, AT3G23605, SCL5, AT1G66000, AT5G51830, AT1G72020, PSBY, AT3G25160, AT1G26650, AT1G50670, DMS11, AT3G18600, LCR41, AT5G15430, AT3G05525, AT5G36290, AT3G15518, CDC20.3, AT4G15790, AT1G77610, AT2G34123, HMGS, AT4G19760,
NUDT11, AT4G29780, AT3G57980, AT4G31650, AT1G57850, Hsp81.4, AT3G24513, AT5G01390, AT2G36630, AT1G69840, AT2G46620, LCR34, REV, KAS III, LTL1, STP6, AT5G64780, AT2G20170, FT, AT1G66553, AT4G00960, WSD1, AT1G14770, AT1G76878, AT1G63855,
AT2G34670, AT2G28220, MIR171c, scpl1, IRX12, AT1G17830, AXR1, AT5G40700, AT4G00420, AT3G07870, AT3G46480, AT1G70860, CST, AT1G28680, AT5G47610, THI2.2, KCO2, AT4G31510, AT1G11670, CYCA3;2, AT5G67120, CID9, CYP71B37, PSAH-1, AT1G16510,
ROD1, AT5G07675, LBA1, AT3G18760, AT3G18770, HDA18, AT1G77855, PROT2, AT1G61930, AT2G24170, AT1G68040, TPS3, AT5G55900, EDA11, CRK10, PP2A-2, AT1G19680, AT3G59890, AT3G42155, AT1G09980, AT4G10630, AT5G56380, PIT1, AT2G20230, AT5G54870,
SAG13, FAR1, PEL1, CYC3B, AT3G22104, AT5G64790, AGC1.5, ICK5, UMAMIT35, AT3G05150, HSD6, IPT1, LYC, LBO1, AT4G35985, DXR, AT4G19160, AT5G55550, AT4G02950, AT2G05760, AT4G05150, ARI2, AT3G05700, PAB1, LSF1,
AT3G07930, EFS, AT5G46650, CYP71B6, AAO3, BME3, AT1G22060, PPC4, AT1G48230, ADC2, AT1G15490, AT1G70470, AT2G40004, KUF1, RR19, DFB, RABA4C, RSH3, AT5G03775, PLL4, AT5G64400, AT3G45190, AT1G69150, AT5G51400, AT4G09940,
UMAMIT31, AT1G47610, AT4G38940, AT1G50040, TCP20, AVA-P2, APG8A, MYB31, CCS52A2, AT3G02860, AT1G06050, AGD1, PIP5K3, AT5G45290, AT1G64650, RTNLB13, ZAT11, TLP11, SQD2, AT1G62520, RBP1, AT1G22950, AT3G49480, BMY2, AT5G39330,
AT2G38420, NAC016, AT5G59760, AT2G27200, BPM1, AT3G23660, AT1G06690, MLO5, AT4G36195, AT5G20950, CAD1, AT3G43540, AT5G26630, MIR859, AT5G19920, AT2G47370, ARI15, AT4G08790, RS2Z33, ATA27, AT1G68552, AT1G50603, AT4G21366, AT3G56060, AT5G42510,
J11, TRM17, AT1G61920, AT5G48740, PROPEP1, AT2G23950, ANNAT1, AT3G53850, RABC2A, TK1b, FP3, CYP78A7, AT5G59840, AT1G79720, ERF15, VHA-A2, CDPK2, AT1G63205, BRI1, JAZ6, AT2G34185, BLH2, AT2G18610, GTE7, AT2G42190,
GATA7, SEH, AT5G05282, AT4G39190, ABCG30, AT1G14580, AT3G57740, AT3G19530, AT5G41900, AT5G46190, AT5G43120, RLP4, AT1G49360, LRS1, AT4G10680, AT5G52480, AGP3, NRPD1A, AT5G55690, AT5G44730, SNRK2.2, ILL6, PP2-B12, scpl40, AT1G23810,
CYP76C7, AT1G33260, AT4G13572, ECHIA, AT5G03250, LDOX, AT3G18560, AT4G15810, DTX35, AT2G03470, SCAMP4, TEL1, AT5G50760, UNE1, AT3G45810, AT4G35240, NHX1, TOPP3, AT5G36260, SIB2, AT3G18500, SS3, AT3G16840, ckl10, AT2G22050,
ENT4, AT5G25960, PMSR1, AT5G38180, AT1G02660, AT1G69080, AT4G37500, ATG8C, ASP2, AGP9, AT3G48540, MEO, U1A, AT2G31490, ACA8, PRF1, AT1G73120, NAC103, AT1G75400, CRK36, AT5G42090, UMAMIT38, AHP5, AT2G13660, UBP1A,
BRM, PP2-B2, AT2G35830, CLE11, AT2G14830, VAMP724, PERK11, cwINV4, AT5G15420, SCAR4, ASE1, AT1G72890, PUM11, AT1G30200, CYP94B2, AT2G28010, TT5, RWP1, AT1G78850, MDH, NTM1, AT1G69570, delta-ADR, CDC2, AT3G25795,
AT4G12382, AT5G19640, AT5G35926, D6PKL2, AT1G10660, AT1G64760, AT5G01010, BZIP60, AT1G72860, AT5G12910, PMT6, FP6, AT5G59210, GLR2.6, STI, AT4G31180, SESA3, AT3G19680, AT4G13490, FUM2, AGL33, AT5G24890, COPT4, AT2G27505, AT5G49640,
AT2G23840, AT3G44091, BAM1, AT3G60790, AT1G12930, GALT1, AT1G52618, AT3G07920, PWD, AT1G67623, SKIP2, AT3G27415, ANNAT7, NFD6, AT2G24692, BSL3, CALS5, AT4G23580, ENDO3, AT5G48980, BARS1, AT2G23680, AT3G01060, AT5G09490, TAF5,
AT2G31335, AT2G25760, CRR1, AT5G18407, NRAMP1, LINC4, AT3G44940, AT2G18970, PERK15, cICDH, SPL7, AT5G19480, AT1G62422, AT1G77880, SIP1, SDRB, AT5G57790, AT2G22120, AT4G12750, SVR1, AT5G48630, ACS2, AT2G38300, MEE16, AT1G72170,
AT2G16340, CYP71B23, AT3G62630, AT4G32630, AT2G31370, ARI11, STN7, UXS3, AT2G25430, UGT73C6, HK1, PRXR1, LPA19, MAPKKK6, AT5G44230, AT2G41225, ABF3, AUG2, AT5G62800, CDS1, AT5G05190, GPX2, AT5G50120, AT5G07650, AT1G15385,
CYCB1;1, UMAMIT12, GF14 PHI, AT1G53025, AT3G17740, GAS41, AT2G04680, AT3G23880, CRK25, AT1G55770, AT3G14475, AT4G25940, AT3G54450, HCF173, SCL1, AT1G73602, WOL, ORP1C, ATG8D, AT4G25710, AT3G24465, AT5G26790, SQE2, AT1G05400, HAI2,
RIC6, AT3G61827, BR6OX2, AT5G38270, AT3G08680, AT5G24313, AT4G30600, PIP5K6, PnsB2, bHLH104, AT1G72500, PRL, AT5G46630, AT1G69790, AT1G43010, ORS1, AT4G16790, AT5G63380, AT5G05310, AT1G62050, CYCA3;4, AT3G43880, PUB8, AT5G67640, AT5G56310,
AT5G59930, AT5G62440, AT4G23500, ZIFL2, AT2G47050, CAT2, RGXT1, AT5G50130, AT5G40490, TRI, RKP, CTR1, ENT6, PDIL1-6, AT2G30270, AT2G28770, AT1G09490, AT1G71828, BSK8, AT3G61111, SAG21, AT1G20460, CYP705A18, AT3G15890, AT3G11250,
AT4G29360, AT2G14080, AT4G09830, YSL8, AT3G14100, bZIP43, AT3G09550, SRS7, RLP32, LCR46, ACP2, sks13, PHB, AT5G22550, TIM17-2, ZAP1, BCAT4, AT3G55960, AT4G11350, AT2G02720, AT1G62480, AT1G25480, AT1G06380, AT2G38255, RR13,
AT5G40060, TPPB, AT3G59300, MFP2, AT5G63220, MTO1, MAF5, CSN5B, CNGC1, PGA4, AT4G03040, GHS1, AT3G11310, AT1G70430, AT1G20910, AT5G60730, AT3G07640, AT2G20110, AT2G41920, AT1G77093, AT2G38390, AT4G24590, XTH32, LARP6c, AT5G26360,
TEJ, emb1379, AT5G24355, LTP12, J3, AT2G44770, AT5G41612, AT5G67488, AT4G37080, AT1G52420, UBL5, AT1G21920, AT3G10760, AT4G07408, AT2G37750, NAT12, DAR4, AT1G51350, AT4G00870, PAPS3, AT4G37090, KIS, NPC4, AT3G11165, AT5G56440,
UBP1B, AT4G13245, ABCG11, MC2, AFP2, TUB4, LARP1b, CCP1, SEU, AT1G33330, KNAT3, AT3G57990, AT1G29470, HAC4, AT3G17750, APD2, AT2G41410, ABCG10, UMAMIT26, AT4G08485, NEDD1, AT5G27370, AT3G09540, AT1G02550, AT5G49525,
AT2G41090, CPK4, AT2G19572, WRI1, AT2G15830, AT1G77840, ATM1, AT4G12360, OPT9, AT2G37362, TRM19, SWP, AT2G40990, WRKY57, AT1G06880, AT2G22720, GATA17, PR5K, GDPD4, AT3G07830, ALDH2C4, AT2G18670, AT5G52490, DIT2.1, AT3G46910,
NIP1;2, SFP2, AT3G61170, AT2G24230, AT1G78840, AT2G44290, AT4G31290, AT5G27490, AT5G03830, AT1G26640, AT5G52680, AT4G08570, AT4G25870, AT2G27500, AT2G15345, AT4G15060, ACO1, AT2G28710, AT1G70220, IDD11, AT4G29590, AVP1, AT4G01020, MYB65, AT1G24148,
AT1G12672, LCR17, AT2G46000, MAPKKK18, AT5G39570, GRIK2, GA2OX6, AT2G29790, IAA1, AT1G54120, AT1G18740, FC2, AT1G61620, CLE20, LAG1, AT2G21570, AT2G38630, AT1G21326, AT5G49250, PDF2.5, AT4G22190, BS1, 2A6, AT3G27425, AT5G23870,
Hsp70-15, AT5G09975, AT1G03610, AT1G49420, AT4G14403, AT2G29020, AT2G19180, AT1G63210, AT1G73350, LETM1, PEPKR1, PUP19, AT5G42880, AT5G17180, AT4G18720, NSF, APS2, AT4G08510, HSP60, AT3G11395, CYCD3;3, AT5G41310, MYB97, AT2G43780, ADK1,
AT3G62160, WRKY51, LBD33, ERD10, AT1G51355, HB40, AT3G46260, AT1G28630, AT5G06790, TOPII, AT4G28020, AT5G49780, AT2G20805, AT4G31170, TPS02, AT2G18190, AT4G22350, MC3, AT3G54366, AT5G53270, AT5G54050, AT5G35160, AT2G01023, AT4G14740, GL3,
ARG1, LURE1.3, MYB29, AT5G22160, DML1, CMT3, RECA3, PDIL1-3, SUA, AT4G26370, AT2G01050, AT5G11850, AT1G48450, AT1G49330, AT5G46560, AT5G04760, AT1G60160, AT3G25490, MAX2, AT1G68710, BCA3, CYP708A2, AT2G24617, AT3G03100, UXS6,
KAT1, IRE1-1, GLT1, AT3G59510, AFP3, PUM12, AT5G59770, RBP-DR1, AT4G04750, NUDX15, VGT1, AT4G12405, AT1G14010, AT4G32870, CXE5, FANCM, CSLA07, CYCT1;1, AT5G25920, AT4G22790, PFA-DSP4, AT3G46700, ABI1, SK9, NRPD2A,
ERL2, AGL57, SCL13, AT4G22265, DAU2, RSZ22, FY, GAMMA CAL1, AT2G24870, ARAC1, AT5G38220, TAG1, NRB4, AT5G60720, AT1G72460, ALB3, ELO3, AT2G23780, TFL2, AT5G37900, AT3G03500, LOX4, ACBP5, AT1G04890, VOZ1,
AT3G53075, AT4G17680, AT3G32047, AT4G13330, AT3G07840, EIL3, AT1G10690, SCPL11, RTFL12, TK1a, AT1G49050, AT1G02405, PFN2, AT2G41705, AT2G25730, AT5G37890, AT3G52510, AT5G53592, NRT2.4, AT3G11810, MES1, AT5G09460, AT3G55840, TUB1, AT1G65690,
AT5G29624, WRKY13, HDR, AT1G34560, AT1G47380, ETT, AT4G19130, AT4G23590, AT3G25400, AT1G55760, AT4G40085, GolS2, PYR1, POL, AT2G38820, SZF1, AT3G03670, AT3G23145, AT5G35069, UPS5, RAB18, AT3G45680, AT4G16720, AT5G61345, AT1G53290,
CYP705A13, AT4G14990, SUVR5, AT3G60270, AT5G65000, AT3G07568, AT5G21080, AT3G13440, JMJ14, AT1G62310, AT1G47800, AT1G80831, ACR7, RAC3, AT1G32880, KT1, AT2G20060, AT1G34770, COBL10, AT2G40510, ACC1, AT2G29510, LCR24, WOX2, RBL7,
AT1G47765, TBL16, AT3G02880, KNAT1, FUC1, ALE2, AT2G34800, AT3G26115, AT1G66180, SMC6A, CDF1, LCR9, AT3G19080, AT5G43100, AT5G35580, MIR393b, AT1G66855, PDCB1, AT2G04063, AT5G02220, AT2G28090, XRI1, CYP71A18, AT5G05985, RTFL17,
RAP2.7, AT2G46560, CPK28, GT-1, hemb2, AT5G18230, WHY3, AT3G56600, AT5G26260, AT3G04020, AT5G49440, AT4G37190, AT1G32710, VLN2, AT3G05170, AT3G15810, AT5G44690, AT2G35090, AT4G18820, AT2G30850, AT3G45500, bZIP2, BPC6, AT5G01849, GH9B11,
AT1G68390, AT3G25577, AT2G14440, AT3G51120, FOLB1, IDH-III, BGLU42, AT3G02360, AT5G18610, EMB3105, ABCA1, AT2G36632, PGI1, CARA, CYCD2;1, AT2G16800, PKS1, MRB1, SPL2, AT5G39530, RCI3, AT4G26490, CRY1, SGA2, AT1G76870,
BBX26, AT4G11560, AT5G38460, AT3G49810, NF-YA4, LCR11, NAC041, AT4G31196, AT2G03130, AT2G31700, AT5G41605, CYP71B20, AT5G42470, AT5G14440, AT3G61118, CP5, AT5G06730, GSTU23, AT3G59480, AT3G21945, APR2, WRKY38, SKS1, CVP2, AT1G60890,
AT1G80430, BFT, CSLA01, WRKY6, AT2G39725, AGL42, AT1G43630, VGDH1, AT2G40200, AT5G57567, SUVH4, HCA2, HR3, AT4G26288, AT1G28395, emb2386, AT3G10116, AT1G66100, EMB2763, AT2G18770, GBF1, PRK, LCB1, ArRABA1h, FRU,
ATE1, AT4G31020, AT4G34770, CYCJ18, COP8, SAL2, ORA59, AT1G16940, CYP96A4, IRE1A, AIG2, AT3G26110, MAP65-4, AT4G12650, AT4G33150, DWA3, AT2G27800, NERD, NAC090, AT1G62045, TASIR-ARF, AT3G57730, AT4G31330, ABCB6, AT2G04100,
AT4G12370, AT2G26210, CAK4, AT2G33410, SIG4, PSRP6, SCAMP2, XDH1, AT2G35850, AT1G78170, PRT6, ESC, ATFP8, AT1G52100, AT1G55430, AT3G59290, AT1G54280, MYB73, HAP13, AT1G17410, AT1G18950, JAL22, MAF4, ATCHR12, G6PD5,
RAPTOR2, UREF, AT5G65166, scpl30, MIR173, HB-1, AT4G12680, RABG3A, NHL12, QRT1, AT3G10080, AT2G05645, AT2G35170, AT5G23910, GA20OX1, AT5G24760, ABCA6, AT4G36010, GLR2, AT4G28915, G-TMT, AT3G24760, OBP3, HLS1, AT5G53420,
UNE11, AT1G12070, AT2G34480, AT1G64470, AT2G16018, CYP96A1, AT4G33940, AT3G24120, AT4G05475, ABH1, AT2G47280, TOM3, BRL3, AT2G35155, SAUR21, AT5G67000, AT3G23600, CYP710A2, AT1G63206, CESA2, ABCB28, IM, AT4G34380, NIP4;1, AT3G30778,
AT4G32105, AT5G21090, BGAL15, AT1G63560, eEF-1Bb1, AT1G67820, AT5G63180, ACX1, AT1G18850, KTI1, AT3G58240, IREG2, VHA-E3, AT4G11876, AT3G01720, MAP65-5, AT4G24780, AT1G28120, AT3G28810, AT4G22770, AT4G32600, CK1, AT1G11175, AT3G44160, AT3G53010,
AT5G63490, CPUORF47, MAC3B, ARR3, AT3G17580, AT1G45163, AT5G27140, GDU3, NRPB3, LINC1, AT1G09920, HA3, AT5G47160, SHM4, AT2G16270, AT1G06700, EXT6, CAD9, PRK4, PRA1.A2, LNG2, EMB3103, AT1G36310, ATRPAC42, AT1G60070,
AT1G25275, EMB3123, sks14, AT2G24970, AT3G04950, AT5G37940, AT5G65575, HSI2, ECT10, ABCA9, Phox4, AT4G10820, ATS, CPR1, PDLP6, AT2G19380, PPME1, FBA4, AT4G25610, AT1G50080, AT1G80870, AL6, AT5G41400, AT3G20155, AT5G12440,
FLS3, AT2G21230, AT1G23074, AT2G06020, AT1G56030, PRSL1, AT1G11620, AT3G04010, AT4G17080, AT5G48900, AT1G64050, APRL4, AT3G30300, ATNTH1, AT1G32660, AT5G62460, AT4G10480, ABCG25, AT2G18110, SWEET9, AT1G23650, SAP130a, SAMTL, AT3G10240, AT3G08650,
NTMC2T4, AT1G55340, AT4G15820, CRF10, AT3G13480, AT5G33300, AT2G16790, AT3G03940, CKX5, AT5G38930, TRM12, CKI1, UBC6, MMH-1, AT2G40935, AT2G16365, AT5G64870, AT4G34780, UGT73C1, AT2G23790, AT1G11090, AT1G66540, AT1G53625, AMSH1, AT5G20670,
CYP707A1, GRP4, AT5G63087, AT1G48770, AT5G40340, ENDO5, AT5G16280, UGT74F2, ERF9, AT3G15909, ATK3, MPS1, AT2G05755, AT2G42990, SQP1, AT1G71940, VPS24.1, AT3G59926, AT5G38195, AT4G36460, FAB1D, AT2G03360, AT1G27490, AT5G65005, AT3G16117,
AT4G00651, XPO1B, ACBP3, AT1G21670, CYP71A14, AT4G11750, ACLA-2, DSI-1VOC, KIPK, AT5G07400, SUVR1, AT5G35830, DES-1-LIKE, AT1G18780, ZIM, HAK5, AT5G21125, AT1G11660, AT1G47885, MYB98, AT3G52740, LAC6, RLP20, AT3G05755, AT3G05450,
AT2G14900, AT1G64210, AT4G36245, AT1G12620, AT3G45460, FHY3, SIP1A, FLC, AT1G36510, AT4G05523, SCPL9, AT3G02320, AT5G46550, DEL3, PIE1, AT3G13780, AT3G13403, AT3G59070, AT2G42180, AT1G78820, AT3G45320, AT1G22100, AT2G39750, AT5G51890, RHC2A,
AT5G21130, AT3G51940, AT3G27350, FNR1, MLO6, AT4G37608, AT5G38200, AP2, AT3G29690, AT5G57815, AT5G01860, RAD51B, AT4G34360, TED4, AT5G43260, PCL1, AST91, AT2G37800, NF-YC6, AT5G18400, AT1G74220, AT1G52620, AT1G09370, AT4G36970, AR401,
AT1G47390, AT2G40116, AT5G10370, emb1220, CNGC3, AT5G06020, AT5G65170, AT3G23510, GRH1, MYB14, AT2G47740, AT3G51250, HEC2, AT1G52490, CYP89A5, AT3G42870, RSZ22a, AT3G06410, SCAB1, KUP9, TCX2, AT4G29700, BT4, AT3G59350, AT1G30740,
AT1G68680, AT5G67340, MES11, AT2G20210, AT1G79970, AT1G78460, AT1G77960, LCR5, AT2G44090, FAH1, CYP71B30P, WDL1, SERAT3;2, SIGC, AT1G27190, AT4G00160, FATB, AT1G06002, AT5G61630, AT5G32470, AT3G48480, AT2G22100, AT2G23900, RPM1, SHY2,
AT3G03440, CKB4, AT3G06870, YLMG1-2, AT4G12690, AT3G54160, AT1G07660, AT5G37930, AT1G45150, AT4G10360, AT1G35150, BPM3, DOT1, SLY2, MYB120, AT1G44820, AT4G22485, AT5G61530, AT1G17330, AT3G11130, AT3G28820, U3B, IGMT5, AT3G53770, AT3G47030,
MIR417, AT2G31460, PAC1, AT3G12050, COR15A, AT4G08039, TBL39, AT2G20590, FRO7, AT3G25640, AT5G14450, CIPK5, NAC088, AT1G47410, RBP47B, AT3G57600, AT5G42670, AT2G27140, NAC100, AT3G12640, HCF109, AT5G44060, AT1G12330, AT3G14205, WCRKC1,
MIR870, AT4G39860, AT5G28491, XRCC4, AT2G14880, LPPepsilon1, ATTPPA, AT1G22490, FRB1, AT5G07315, AT5G48020, TOPP5, FTA, TCP16, AT1G79640, UMAMIT14, AT2G25790, DR4, GPK1, CYP96A3, AOP1, AT1G09010, AT5G46510, AT1G58420, AT5G44630,
AT3G22810, AT3G50570, AT1G12630, HIRA, DCP5, AT2G43490, AT1G52370, AT4G29035, AT3G44010, AT3G15300, AT3G20370, AT1G77810, NUDX1, AT1G08035, AT2G29260, AT3G55490, ABCA2, OZF2, AT1G34315, AT1G47280, AT1G27860, AT2G27130, AT5G13600, SLAH4, FBR12,
GC2, AT1G32337, JRG21, OTLD1, AT3G27320, LRL2, IBR10, AT3G28980, PEX19-1, AT4G37830, GRF1, AT1G34500, MIR162b, AT4G07950, AT2G41445, AT2G40955, AT2G21090, VRN1, AT5G44569, AT4G33080, AT1G60130, AT2G13440, AT3G28840, AT4G39420, GPAT6,
RTV1, AT3G45400, AT5G66658, AT3G21465, AT1G54930, AT5G37150, NAC085, APC3, AT5G39560, ABIL3, AT1G42525, SGF29a, AT1G76480, PRS2, AT1G25370, SCRL9, AT5G27870, AT2G26730, NRPA1, AT5G42760, UBP21, AT5G46060, AT4G28240, AT4G02055, AT3G27610,
AT1G33220, SGT1B, AT4G16745, ATPD, AT1G27750, AT2G17830, AT1G35510, AGL54, GSR2, AT1G42470, SUC1, PAD3, AT1G31410, AT5G24830, CHIA, AT4G10650, PDF1.2c, AT3G01730, AT5G39590, LpxD1, ACS8, AT1G72030, AT1G06060, GAUT13, AT3G43580,
RBCS3B, AT3G54800, AT1G75720, ROXY1, AT5G14105, AT3G07460, ALA3, AT5G52970, CIPK3, PIS2, AT4G13445, AT5G22608, AT5G50840, PAP12, AT5G50070, AT3G02270, ABCF1, AT2G18830, AT3G05500, AT1G02670, AT1G78995, PFK7, AT3G14172, AT4G17990, ERF110,
ARLA1A, UGT72B3, AT4G32190, AT1G53460, AT2G25330, AT5G15680, CLC-C, MBD8, SAUR9, AGL90, AT3G15570, AT5G64600, AT1G16760, AT5G28910, AT2G13900, AT3G24065, DHNAT2, AT3G49796, VFB3, AT4G03200, EMB2761, AT1G51790, CDR1, AT2G25312, CSLC6,
AT1G54450, AT4G03580, ERD1, VEL3, AT5G01890, AT4G09190, Cpn60beta2, XBAT31, AT1G10140, AT5G42620, AT1G69360, ABCG34, AT1G63220, MIR397a, AT3G51660, MYB108, SDG14, AT1G11110, UBQ3, BAS1, AT2G18910, RKF2, AT5G07040, MYB10, AAS,
AT4G22360, PIL5, CHX24, AT5G40450, AT5G60548, OFP7, AT1G76880, UBP5, AT5G61140, AT1G47900, SK1, TL29, AT5G25500, AT3G60210, HAT9, AT2G25560, GR-RBP6, RHS14, AT3G55672, CPK32, NINJA, AT2G46780, AT5G26160, AT5G27510, AT1G48660,
GGP1, AT4G24820, AT1G32928, AT3G60590, NTT, AT4G33960, CESA6, ATHM2, SNOR105, AT2G36540, TPI, AT1G23110, AT5G09480, AT4G25040, DAR2, PDX2, AT3G60090, AT5G14500, AT5G33330, AT1G10865, scpl3, AT1G08160, AT5G47000, FAF2, AT3G32130,
AT5G42170, AT5G55770, LSP1, RBOH F, FBH3, AT2G27590, AT2G41820, AT3G53490, AT2G29800, AT2G24755, RALFL13, AT1G67280, RLP9, AT5G23550, AT3G06660, AT1G51830, HTA8, AT2G25480, AT1G04900, PFA-DSP5, AT1G79510, AT5G62820, RFR1, AT1G31300, MYB118,
AT5G16460, AT4G34790, CLE13, TAF2, AT1G12570, AT5G67620, PLDDELTA, GBF6, SRS2, AT1G47340, AT1G48040, PPI2, ATG8B, GRF11, AT4G08869, GSTU6, MAD2, AT4G11570, FAD7, LOL1, AT5G13590, AT3G18450, SEC6, AT5G06685, SMG7,
AT1G08440, AT1G05290, AT4G34588, Tic20-IV, EXPA15, AT1G70030, AT4G19930, PFA-DSP2, AT2G02780, AT2G32150, AT1G27565, AT1G53265, FUT5, MPK6, AT5G48500, PDIL2-3, ERDL6, PAP11, AT2G18938, AT5G51570, AT4G31280, AT3G07270, TET4, AT2G27410, MAN5,
GLYI8, AT5G56260, AT1G24440, AT4G19240, PGY1, AT2G38410, sks12, AT3G16120, AT5G54865, LOX1, AT1G30320, AT3G61960, AT1G68160, AT5G37360, bZIP23, SHM2, LINC3, GCP4, ATMAP4K ALPHA1, TSA1, GMI1, SCRL11, MYB20, CIPK19, TXND9,
CCR3, AT1G07930, THI1, AT4G32020, SKU5, AT5G42860, PARVUS, APRR4, AT5G28180, AT4G11270, AT2G38710, AT5G18404, HAT22, AT2G04190, TMN7, AT3G14780, ERF4, HKL1, AT5G52690, AT4G23493, AT2G04675, AT5G58950, AT5G48280, AT4G33840, AT5G43400,
AT2G10602, SQN, AT1G22110, AT2G13430, GATA5, PIP1;4, CYCT1;4, NF-YB10, AT3G52250, AT4G01150, ACS11, AT3G02010, SUVH9, YLS7, AT3G20365, COB, AT1G77830, LON2, SERK4, UMAMIT16-psi, WSIP2, SEF, CPK21, AT4G28000, ARAC5,
AT3G28020, AT3G01230, AT5G52090, FEI1, CIPK22, AT4G15080, AT5G49320, LTP3, AT4G32330, MIR169g, TT10, AT5G46930, AT4G39230, ATL15, AT5G06630, SYTC, AT5G65100, SMAP1, AT2G42690, AT1G34844, VTC5, SCPL27, NRT2.6, VIM3, RABG3B,
AT3G60680, AT3G43910, AT2G30940, MYB28, CSLD4, RHD6, AT1G25240, AT5G37475, AT2G38380, AT3G06770, AT1G09160, AT5G20030, SFR6, MAPKKK15, EXL6, AT2G31140, AT3G51238, AT1G09620, AT3G25970, ARCK1, LOH2, AT4G32090, AT4G25250, AT1G66320, FAF1,
AT1G51440, NLA, AT1G48590, AT2G26190, QWRF6, AT5G15950, AT1G49690, COR413IM1, AT1G72160, AT1G27540, AT3G21970, BZS1, AT3G53342, AT1G74320, AT4G09060, AT1G48460, BEE1, AT5G28237, PARP1, AGL29, AT1G08110, AT4G21895, AT5G20810, AT5G17190, AT5G47070,
AT5G52800, AT5G08090, AT1G65220, AT5G16120, BZO2H3, AT3G01490, UBP9, GLOX1, SDG29, WOX12, AT5G60553, AT3G49770, AT4G29600, AT5G17930, AUG3, AT4G25930, AT2G13150, CRY3, SHA1, AT5G53205, AT1G02410, ATL5, AT3G28790, GLR3.3, CMPG1,
AT1G50450, AT-HSFB2B, BGLU18, KDTA, NET3A, AT1G01240, AT4G13440, CRC, AT3G59340, AT3G58060, AT5G09463, AT5G09461, VCL1, SAY1, AT5G18260, AT2G19460, AT2G43580, AT1G24388, A/N-InvF, SSP, AT4G13190, AT3G05727, ABI5, AT2G34990, AT2G19130,
AT2G39850, ABCC12, AT1G11170, SOB5, AT5G53800, AT1G32250, AT5G48130, AT5G58375, SHV2, AT5G54720, AT3G22690, CSLC12, MET18, AT2G22510, AT5G26270, AT5G03820, AT4G17910, AT4G39760, THAS1, AT2G47570, AT4G31960, AT1G42440, AT2G35470, AT2G26120, AT4G01140,
AT2G05752, AT2G37980, AT3G42860, GDI1, AT2G39620, AT3G26590, RBOHA, AT5G54830, NAC094, AT5G52030, AT1G06170, AT1G65210, RSH1, UBP19, SULTR3;4, AT3G27470, AT3G02250, CLC-A, AT2G42910, AT5G05280, KAT3, GATL4, AT3G52360, AT5G41630, SOBIR1,
AT3G14480, AT2G40460, AT3G50808, AT4G01575, AT4G00200, AT1G53400, AT5G40320, AT3G05270, TLP2, AT3G59850, PLIM2b, GulLO7, AT2G39170, AT4G12940, GulLO6, AT2G44995, AT2G29220, AT4G03811, AT2G24530, AT5G21940, AT1G75490, PTAC7, AT4G00920, GATA16, 4CL1,
MEE11, AT1G63060, HEXO2, AT2G29060, PLPB, AT2G41640, AT3G17100, AT1G77580, IAA30, AT5G09462, AT4G04460, AT3G46800, RBL3, ATR, LBD29, AT5G40050, CHX26, AT2G38070, AT5G35090, ST4A, MIR846, SNL6, AT3G59590, AT1G47786, AT3G29644,
AT2G04870, G6PD6, RTNLB3, AT5G05070, TTL1, HD2C, AT3G05100, GH9C2, AT5G41020, PAP8, NAC019, AT5G02730, CHX27, AT1G17310, NRAMP3, AT3G50610, AT4G25030, AT5G60570, AT3G22436, AT3G11740, PARP2, AT5G06610, ADL6, AT5G24430, ALDH3H1,
AT4G11845, AT4G08240, AT3G22070, SPDS2, AT2G35790, AT5G22480, AT3G43740, AT3G55070, RCAR3, SNF7.2, PAH2, GLYR1, AGL12, AGP40, AT3G27520, AT5G37795, ERF3, CP33, AT2G04750, AT4G34750, AT2G25460, AT3G24080, MKP1, AT2G30120, AT5G46620,
AT2G33400, ARAB-1, AT1G65342, MLP-300B, GSH1, ARPC1B, AT1G23070, AT5G18403, AT2G19120, AT3G47295, AT1G06475, B73, AT1G72240, AT4G37880, VIN3, AT5G54040, GSTU27, AT1G34150, LAC11, AT4G26375, TXR1, CYCA2;4, PAB5, AT1G56660, AT2G37420,
AT3G51750, AT2G22760, AT2G02160, AT1G58320, AT1G17150, AT5G51510, PTB2, AAE16, AME3, AT3G54363, AT1G67510, AT5G25970, PRA1.A3, NSP1, AT4G21903, UBC25, AT2G01480, AT5G53850, AT4G32950, CML11, HB4, DBP1, MAP65-8, RNR1, AT2G36940,
AT1G08340, GLE1, AT1G33110, AT4G02010, AT2G32710, AGL66, ABCG3, AT5G58820, TBL35, CPSRP54, AT1G09995, AT4G20150, AT1G14020, EXO70C1, LIF2, AT2G41930, RMA2, ARF18, AT3G03826, BGAL11, AT3G01380, AT3G24480, AT3G60850, ABCI8, AT3G28590,
AT3G66652, PUB26, RLP7, TOPP2, ABCI13, AGD13, GTB1, AT2G26160, AT5G52650, AT4G19140, AT3G09100, ASE2, AT1G53285, AT5G28400, CYP702A8, AT3G14380, AT5G48200, GRP3S, ASL15, AT1G02540, AT3G44150, PR1, DVL21, ERD5, AGL58,
MAF1, PHYB, ZAC, ATG18H, RH8, AT2G40910, AT3G42050, EMB1075, AT5G17950, RR22, AT2G32360, AGL14, AT5G61520, AT3G24517, PHYA, CASP3, AT4G31880, AT2G18070, AHL22, PUX1, AGO2, AT2G18620, scpl26, CAF1a, AT3G11591,
AT5G08240, AT1G76110, AIF1, AT1G13609, AT2G20070, HSP81-3, AT4G32790, AT3G22180, CAO, AT4G13885, AT1G51040, AT2G15580, AT4G31270, G3Pp5, OVA5, MOS11, AT4G10230, POLD4, AT1G09665, MIR830, AGP31, AT2G04380, HON4, AT5G39865, ARR4,
AT1G63810, AT4G35295, AT3G15910, AT1G65510, AAC2, AT2G31240, NHX4, ERD3, AT5G39730, NUDT18, AT4G35670, TPPH, UXS5, RGF8, AT3G03970, BOP2, AT2G02290, HMA2, AT5G16870, AT1G76350, SYN2, AT3G11380, PBS3, AT4G00752, AT5G48680,
AT1G04290, GLY1, AT1G71680, AT5G45440, AT5G35530, AT1G24147, RR5, ENODL16, AR791, AT2G33360, AT1G35350, AT2G03932, AT2G43465, AT3G29130, AT3G04540, AT2G35658, PHT1;6, AT1G77700, AT3G57160, ABCG2, AT3G49980, AT1G73620, AT4G34950, DUF9, CAX5,
AT1G33470, AT5G42310, NDP1, AT3G52700, PAO4, ZAT, AT2G19160, AT5G25590, AT5G09345, AT3G05320, AT2G18740, AT2G19000, AT5G02430, SBE2.2, AT5G35230, MT2A, NIK1, CML42, AT4G12825, AT3G56390, AT1G20670, AT5G46600, AT3G49340, AtATG18a, CuAO1,
MIR157b, AT1G10650, AIR3, SUFE2, CDPMEK, PER64, AT1G21730, AT5G44840, PAP23, TOR, CYP82C3, RABA2c, GSTL1, NF-YA10, CRLK1, FBS1, AT4G29033, AT1G66852, AT2G32295, CVL1, AT3G22121, AT3G12620, AT3G49440, 4CL3, AT1G21990,
AT3G48205, BLH4, FZR2, AT4G32030, NF-YB7, AT3G59620, ATCTH
